GO term: chitin catabolic process
Species: Bos taurus
Database: Gene Ontology annotations
Description: The chemical reactions and pathways resulting in the breakdown of chitin, a linear polysaccharide consisting of beta-(1->4)-linked N-acetyl-D-glucosamine residues.
Identifier: GO:0006032
Synonyms: beta-1,4-linked N-acetylglucosamine catabolic process; beta-1,4-linked N-acetylglucosamine catabolism; chitin breakdown; chitin catabolism; chitin degradation
Parent terms: is a aminoglycan catabolic process; is a chitin metabolic process; is a glucosamine-containing compound catabolic process
Aspect: biological process
Evidence codes: IBA biological aspect of ancestor; IEA electronic annotation; ISS sequence or structural similarity

Genes annotated directly (6):
- CHI3L1 (chitinase 3 like 1): involved in, IBA
- CHIA (chitinase acidic): involved in, IBA; IEA; ISS
- CTBS (chitobiase): involved in, IBA; IEA
- F1MVE6: involved in, IBA; IEA
- LOC100138271 (oviduct-specific glycoprotein-like): involved in, IBA
- OVGP1 (oviductal glycoprotein 1): involved in, IBA
